Organism: Homo sapiens
Source: Harmonizome dataset GeneSigDB Published Gene Signatures
Set type: PubMedID
Association: gene-PubMedID associations by PubMedID of publication reporting gene signature
Measurement: association by data aggregation

Genes (23):
- GSDMB (gasdermin B)
- H2AC6 (H2A clustered histone 6)
- DUSP10 (dual specificity phosphatase 10)
- SYT11 (synaptotagmin 11)
- H3C10 (H3 clustered histone 10)
- SAT1 (spermidine/spermine N1-acetyltransferase 1)
- RGS2 (regulator of G protein signaling 2)
- H3C8 (H3 clustered histone 8)
- CLDN15 (claudin 15)
- CDKN1C (cyclin dependent kinase inhibitor 1C)
- MARCKS (myristoylated alanine rich protein kinase C substrate)
- THEMIS2 (thymocyte selection associated family member 2)
- KLF4 (KLF transcription factor 4)
- H2AC7 (H2A clustered histone 7)
- JUND (JunD proto-oncogene, AP-1 transcription factor subunit)
- SQSTM1 (sequestosome 1)
- RGS1 (regulator of G protein signaling 1)
- ATF3 (activating transcription factor 3)
- JUN (Jun proto-oncogene, AP-1 transcription factor subunit)
- EIF1 (eukaryotic translation initiation factor 1)
- H2AC19 (H2A clustered histone 19)
- H3C4 (H3 clustered histone 4)
- PPP1R15A (protein phosphatase 1 regulatory subunit 15A)

Gene list: 19555670-Table3a
Study: PMID:19555670
Link: http://genesigdb.org/genesigdb/signaturedetail.jsp?signatureId=19555670-Table3a
